Compounds and their targets, DGIdb
Organism: Homo sapiens

Amidine compound 6: SLC52A1 (TTD)
Benzimidazole derivative 9: SLC52A1 (TTD)
Benzothiazine-carboxamide compound 1: SLC52A1 (TTD)
Benzothiazine-carboxamide compound 4: SLC52A1 (TTD)
Benzothiazine-carboxamide compound 6: SLC52A1 (TTD)
Imidazopyridazine derivative 4: SLC52A1 (TTD)
Imidazopyridazine derivative 5: SLC52A1 (TTD)
Piperazine derivative 5: SLC52A1 (TTD)
Piperazine urea derivative 4: SLC52A1 (TTD)
Piperidine derivative 3: SLC52A1 (TTD)
PMID26936077-Compound-34: SLC52A1 (TTD)
Quinazoline derivative 11: SLC52A1 (TTD)
Amidine compound 3: SLC52A1 (TTD)
Imidazopyridazine derivative 6: SLC52A1 (TTD)
Imidazopyridazine derivative 8: SLC52A1 (TTD)
Peptide analog 71: SLC52A1 (TTD)
Peptide analog 72: SLC52A1 (TTD)
Piperidine derivative 2: SLC52A1 (TTD)
Quinazoline derivative 12: SLC52A1 (TTD)
Quinazoline derivative 13: SLC52A1 (TTD)
Benzimidazole derivative 10: SLC52A1 (TTD)
Benzimidazole derivative 8: SLC52A1 (TTD)
Benzothiazine-carboxamide compound 2: SLC52A1 (TTD)
Benzothiazine-carboxamide compound 5: SLC52A1 (TTD)
Imidazopyridazine derivative 3: SLC52A1 (TTD)
Imidazopyridazine derivative 7: SLC52A1 (TTD)
Peptidomimetic analog 6: SLC52A1 (TTD)
Quinazoline derivative 10: SLC52A1 (TTD)
GSK-1614235: SLC5A1 (TTD)
1614235 + 2330672: SLC5A1 (TTD); SLC10A2 (TTD)
LICOGLIFLOZIN: SLC5A1 (inhibitor; ChEMBL, GuideToPharmacology, TTD); SLC5A2 (inhibitor; ChEMBL, GuideToPharmacology); SLC5A4 (TTD)
MIZAGLIFLOZIN: SLC5A1 (inhibitor; GuideToPharmacology)
ENAVOGLIFLOZIN: SLC5A1 (inhibitor; GuideToPharmacology); SLC5A2 (inhibitor; GuideToPharmacology)
PHLORIZIN: SLC5A11 (inhibitor; GuideToPharmacology); SLC5A3 (inhibitor; GuideToPharmacology)
ISIS-SGLT2RX: SLC5A2 (TdgClinicalTrial)
DAPAGLIFLOZIN PROPYLENE GLYCOL: SLC5A2 (inhibitor; ChEMBL)
IPRAGLIFLOZIN L-PROLINE: SLC5A2 (inhibitor; ChEMBL)
HENAGLIFLOZIN: SLC5A2 (inhibitor; ChEMBL)
SERGLIFLOZIN ETABONATE: SLC5A2 (inhibitor; ChEMBL)
REMOGLIFLOZIN ETABONATE: SLC5A2 (inhibitor; ChEMBL); SLC5A4 (TTD)
